Organism: Homo sapiens
Source: Gene Ontology annotations
Aspect: biological process
Evidence codes: IDA direct assay; IEA electronic annotation

Genes annotated directly (3):
- ACOT4 (acyl-CoA thioesterase 4): involved in, IDA PMID:16940157; IEA
- GOT1 (glutamic-oxaloacetic transaminase 1): involved in, IEA
- GRHPR (glyoxylate and hydroxypyruvate reductase): involved in, IEA

Further genes annotated to more specific terms (86):
ATIC IDO1 BLOC1S6 OGDHL FAHD1 ABAT SUCLA2 SHMT1 ALDH18A1 DHFR ME3 SLC25A32 SLC19A1 ACSF3 ME1 ALDH1L2 DLD GGT1 RIMKLA FOLR2 KGD4 GLUD2 GOT2 SDHB ASPA
SDHA ASS1 PCK2 GCLC KMO SLC46A1 MTHFD1 ADHFE1 FOLH1 FAHD2A OGDH IDH1 GAD1 FAHD2B FH GLUL OAT NAGS D2HGDH DHFR2 QPRT RIMKLB GAD2 PCK1 MDH1
MTHFD2 KYNU ADSS2 FPGS MTHFS MTRR GPT2 MTHFD2L GLUD1 DDO DLST ALDH1L1 HOGA1 MDH2 ACOT8 TAT GOT1L1 L2HGDH HAAO PYCR2 PYCR1 ACLY IDH2 MDH1B PHYH
SRD5A2 ALDH5A1 SUCLG1 GCLM MTHFD1L DGLUCY ALDH1A1 GLS NIT2 AASDHPPT FOLH1B

GO term: dicarboxylic acid metabolic process
The chemical reactions and pathways involving dicarboxylic acids, any organic acid containing two carboxyl (COOH) groups or anions (COO-).
Identifier: GO:0043648
Synonyms: dicarboxylate metabolic process; dicarboxylate metabolism; dicarboxylic acid metabolism
Parent terms: is a carboxylic acid metabolic process
Child terms with annotated genes: 2-oxoglutarate metabolic process (15); succinate metabolic process (8); fumarate metabolic process (1); oxaloacetate metabolic process (10); malate metabolic process (9); aspartate metabolic process (8); glutamate metabolic process (26); 10-formyltetrahydrofolate metabolic process (5); phthalate metabolic process (1); oxalate metabolic process (1); dicarboxylic acid catabolic process (23); dicarboxylic acid biosynthetic process (14); dihydrofolate metabolic process (3); folic acid metabolic process (14); quinolinate metabolic process (5); tartrate metabolic process (1)
